Kinase: CAMK2G (calcium/calmodulin dependent protein kinase II gamma)
Species: Homo sapiens
Database: KEA3, prePPI library
Content: binding partners predicted by PrePPI

Interacting proteins (438):
CSNK2A3, MYLK, CAMK1G, JAK1, ATF1, PRKCI, PRKAR1B, GRM4, HDAC4, DRD2, CCND3, ILK, LIMK1, STAT5B, AURKA, MAP3K2, RAF1, CSNK1D, PPFIA4, PPFIA3, HIPK1, MAPK8, RYK, MAP3K11, MMS19,
GRK1, STUB1, ADORA1, DAPK3, DYRK1B, MAPK11, NUAK2, DACT2, SMAD4, PDPK1, RPS6KA5, PAK1, YWHAG, GRIN2B, CSNK1A1, CHUK, MYLK2, PDE4C, CAMK2A, MYLK4, TCF7L2, RPS6KB1, ATP1A1, EPHB6, FRK,
DBN1, PRKACA, RPS6KA1, NRBP1, BLK, TAP2, MAP4K3, PDGFRB, PRKG2, CABP2, MAP2K5, TIAM1, CIT, MAPK1, TIRAP, BMPR2, ECHS1, STK3, CDC42BPA, TEX14, STK25, BRAF, LATS1, SYT1, CAPZA2,
CDC42BPG, YWHAH, MAP3K21, JAK2, PSKH1, STK24, PRKD1, ACTN3, JAK3, MAP3K10, GRK4, NEK6, STK38, AKT2, MARK3, PRKAA1, KIT, CREB1, DDX11, BMX, MAST3, CTNNB1, ULK2, STMN1, SLK,
DAPK1, STK35, DLG2, STK32B, NDUFA8, PRKCA, HCK, ACVR1C, STK40, MARK4, CACNA1A, PNCK, PDE8B, GABBR1, BUB1, CLK4, MYLK3, BCL10, RTN4, SYN1, STK39, NR1H2, RAD23B, SRC, PEA15,
DDR2, FGFR3, CAMK2B, PPFIBP2, RIPK2, MAP2K6, ULK3, LLGL2, SPR, EPHA3, MAST2, DCLK1, DOC2B, IRS2, RET, HSPA4, PLCB3, MAP3K9, SFN, ACVR2B, SNCA, MAPKAPK2, PTK7, CUL3, ACVR1,
RYR1, TNK2, SIK3, GRB2, CAMKK1, YWHAE, ITK, RPS6KC1, PTK2B, NUAK1, NCS1, INHBA, NEK3, MAPK8IP3, FLNA, ITGB2, SPEG, IRS1, PKMYT1, CDK1, GLRA1, HSP90AB1, MCM7, SGK1, VRK3,
PKM, NR0B2, CSNK1G1, TLK2, MYO3B, CCNA2, ABCA1, ABL1, ATM, AKT3, TRH, RIPK1, NEK8, CLK2, MAK, MAPK10, PHKG2, CDK2, DLG4, FGFR1, PKN3, MYC, GAK, RPS6KA6, MAP4K1,
CDK3, NEK9, INSR, TRPV4, MAP3K13, HDAC1, SIVA1, RPS6KA3, PSKH2, PRKG1, STK4, MAP3K20, CSNK2A1, CHAT, KALRN, ERBB2, CDK5, PKN1, LMTK1, UNC13B, EIF2AK3, MAP2K1, OXSR1, SRPK2, ULK1,
MKNK1, CAPN1, PIK3R4, SNRK, SRPK1, LYN, MAP2K3, MATK, PRKCE, MAST1, ACTN4, UNC13C, EIF2AK2, STK26, TGFBR2, DCLK2, MAP2K2, DAPK2, MAPK15, FGFR2, SMAD3, GRK2, SNAP25, IQGAP1, LRRK2,
RPS6KB2, RIPK3, PRKACB, ITGB1, MARK2, SMG5, LTK, ERBB3, ARHGAP25, PHKG1, CREM, YWHAB, TTBK1, SYK, FGFR4, PCLO, SHC1, MALT1, PRKCQ, RPS6KA4, MARK1, CDK14, BCR, CDC37, RPS6KA2,
GRK6, NEK4, EP300, MAPK9, ARRB2, ACTN2, ANLN, TUBG1, PRKAB1, PLK1, CAMK1, ARAF, CCND1, WNK3, ERN2, PIM3, HIPK2, DVL1, ACVR1B, STK38L, MAP3K8, STMN4, FYN, RCHY1, FES,
DYRK4, PAK4, PRKCB, DYRK1A, TRAF6, SLC15A2, PRKCH, MAP4K2, MAP3K4, CAMK2D, MAP4K5, STX1A, MAP3K3, TRIO, MAPK14, DMPK, HSP90AA1, PRKN, BRSK2, TTBK2, PAK2, THOC2, CAMK1D, PDLIM5, MAPKAPK3,
MAP3K1, GRIA4, KSR2, SIK2, DSTYK, IGBP1, STK32C, OBSCN, STAT1, HTT, RAB3A, HDAC2, EGFR, MADD, PINK1, PTPN11, ARRB1, SGK2, RIMS1, TMOD2, LRRC7, MAPK3, CDC42BPB, CDK18, ABL2,
GRK5, CSNK1G2, CASK, ADCY3, NEK10, STK11, MAP3K5, PDX1, USP19, CAMK2G, NLK, CDK10, CDK4, PRKAR2A, GSK3B, CSNK1E, CLK3, DLG1, SPTAN1, NRBP2, PRKD2, SMPD3, MAPK4, TH, CAMKK2,
LRRK1, TLK1, ROR1, BMPR1A, UNC13A, LIMK2, SYNPO, TGFBR1, GRIN1, YWHAQ, NEK11, PLK2, HIPK3, ESR1, LMTK2, CDK5R1, INHBB, LCK, DYRK2, SIK1, YWHAZ, PRKCD, KSR1, DDR1, CAMK4,
HNRNPK, GSK3A, PRKCZ, CSNK2A2, DGAT1, UBR2, ACTN1, MAP2K7, SBDS, MKNK2, GAB2, IRAK1, GRIA1, IKBKB, MOS, RRAD, CDKL2, TAOK2, SGK3, GRM2, MAP3K7, ITGB3, NPR1, AAK1, CDK11B,
TRIB3, GRM8, PAK3, CDK13, DISP1, SMAD2, PTK2, AKT1, PRKAA2, MAPKAPK5, IGF1R, EPHA10, CSK
